Gene set: Mesothelial cells in Liver
Species: Homo sapiens
Database: Enrichr library Descartes Cell Types and Tissue 2021
Set type: marker genes of a cell type
Resource: https://descartes.brotmanbaty.org/bbi/human-gene-expression-during-development/

Genes (358):
ABCA17P ABCD2 ABCG4 ABI3BP ACOXL ADAMTS15 ADAMTS9-AS1 ADGRB2 ADIRF-AS1 ADTRP ALDH1A2 ALOX15 AMIGO1 ANKRD13B AOX1 ARFGEF3 ARHGAP44 ARHGEF26 ARHGEF4 ARL4D ASPHD1 ATF3 AXIN2 B4GALNT4 BNC1
BNC2 BOC BRINP2 BRINP3 C17orf107 C1QL1 C1QTNF1 C6orf132 CA11 CA9 CACNG4 CAPN6 CARM1LP CARNS1 CAVIN1 CAVIN3 CBLN2 CBX8 CCDC80 CDH20 CDH22 CDH3 CDON CELF6 CEMP1
CFAP221 CFAP299 CFAP46 CFAP54 CFTR CGN CLCF1 CLDN20 CLIC3 CLIC5 CNGA4 CNGB3 CNTN3 COL11A1 COL12A1 COL21A1 COL4A3 COL4A6 COL8A1 COL8A2 COL9A3 CPAMD8 CRABP1 CRACDL CRB2
CRIP1 CRYAB CSDC2 CSPG5 CTNNA3 CTRB1 CTXN1 CYP2T1P CYP2W1 CYP4X1 CYSTM1 DCT DDR1 DES DGCR5 DISP1 DLGAP2 DNAH2 DNAH7 DNAH9 DNAI3 DNAI7 DNM1P35 DPP4 DPP6
DSC3 EBF2 EEF1DP2 EFEMP1 EFNA4 EGR1 ELFN1 ELN EMP2 ENTPD2 EPCIP EPHA6 EPHB6 EPS8L1 ERBB4 EVPL EZR FA2H FAHD2B FAM110C FAM135B FAM169BP FBN3 FGF18 FGF9
FLNC FLRT3 FNDC1 FOXC1 FREM2 FREM3 FRMD6-AS2 FXYD7 FZD7 GABRB2 GADL1 GALNT9 GAS1 GAS6 GFPT2 GJA1 GNGT1 GPC4 GRIA4 GRID2 GRIK2 GRIN2A GRIN3A GSDME GSG1L
GSTM3 GXYLT2 HAS1 HCFC1R1 HS3ST5 HS6ST3 HSPA1B HSPB2 HTRA1 ID4 IGFBP5 IGFBP6 IGSF9 IL17RE INHBA ITGA3 ITGB4 ITGB8 JPH4 KCNAB3 KCNH5 KCNJ15 KCTD8 KLF5 KLK11
KNDC1 KPNA7 KRT18 KRT19 KRT7 LAMA3 LAMA5 LAMC2 LCA5L LGALS3 LHX9 LINC00473 LINC00842 LINC00879 LINC00922 LINC01031 LINC02901 LMO4 LONRF2 LOX LPL LRP2 LRRIQ1 LRRN1 LRRTM3
LSAMP LURAP1L LY6H LYPD1 MAD2L1BP MAP3K21 MBLAC1 MDGA1 MEDAG MEIS1-AS3 MEOX2 MGAM MGAT4C MGP MIR124-1HG MMP24 MPP2 MSLN MTMR7 MUC16 MYO5B MYPN MYRF NBL1 NCR3LG1
NEBL NECAB1 NEK5 NETO1 NKD1 NPHS1 NPNT NREP-AS1 NTNG1 NTRK3 NXNL2 NXPH2 ODAD3 OGN OMD OSR1 PALLD PAPPA PARM1 PDE6B PDE7B PDGFRL PDLIM4 PDPN PDZK1IP1
PEX5L PHF21B PHLDA3 PIANP PLA2G2A PLAAT5 PLCD3 PLCE1 PLLP PNMA2 PNMA8A PODXL POF1B POU6F2 PPL PPM1E PPP2R2C PRDM6 PROCR PRRT4 PRX PTGFRN PTPRD PTPRF PTPRQ
PTPRT PTPRU RAB34 RAB36 RALYL RASSF7 RASSF8 RBFOX1 RGMA RHPN2 RPL10AP6 RPL34P27 RRAD RRH RSPO1 RTL6 RTL8A RYR2 S100A10 SAMD11 SDR42E1 SEMA3B SEMA3C SEZ6L2 SFRP5
SLC14A2 SLC16A1 SLC34A2 SLC4A4 SLC8A2 SLIT3 SLITRK4 SLPI SMOC2 SMPD3 SMTNL2 SNAP91 SNORA58 SNORD58 SOX15 SPEG SPINT1 SPOCK1 SPOCK2 STK31 STMN4 STON1-GTF2A1L SULF1 SYT13 TDRD5
TEKT5 TENM3 TFPI2 TGFB3 TGM1 THSD4 TIGD4 TLL1 TMC4 TMEM132A TMEM132B TMEM132C TMSB15A TNNT1 TPBG TRABD2B TRPC7 TTC23L TTLL9 TUBA3D UPK3B VIT VSTM2A WARS2-IT1 WNT2B
WT1 WT1-AS ZBTB47 ZBTB7C ZFP37 ZNF324B ZNF396 ZNF649
